# cardiolipin binding

Organism: Gallus gallus
Source: Gene Ontology annotations
Aspect: molecular function
Evidence codes: IBA biological aspect of ancestor; IEA electronic annotation; ISS sequence or structural similarity

Binding to cardiolipin.

Genes annotated directly (7):
- ATP8B1 (ATPase phospholipid transporting 8B1): enables, IEA
- DFNA5 (DFNA5, deafness associated tumor suppressor): enables, IEA
- OPA1 (OPA1, mitochondrial dynamin like GTPase): enables, IEA; ISS
- PLEKHN1 (pleckstrin homology domain containing, family N member 1): enables, IEA; IBA
- RPE65 (RPE65, retinoid isomerohydrolase): enables, ISS
- SPATA18 (spermatogenesis associated 18): enables, IEA; ISS
- STOML2 (stomatin like 2): enables, IEA

Identifier: GO:1901612
Parent terms: is a phosphatidylglycerol binding
